# degenerative myopia

Organism: Rattus norvegicus
Source: Rat Genome Database disease ontology annotations
Evidence codes: ISO sequence orthology; ISS sequence or structural similarity

Excessive axial myopia associated with complications (especially posterior staphyloma and CHOROIDAL NEOVASCULARIZATION) that can lead to BLINDNESS.

Genes annotated directly (2):
- Lrp2 (LDL receptor related protein 2): ISS from MouseDO
- RT1-Bb (RT1 class II, locus Bb): ISO PMID:10887689 | susceptibility, ISO PMID:11864433

Identifier: DOID:11829
Synonyms: degenerative myopias; Pathological Myopia; Pathological Myopias; progressive high (degenerative) myopia; progressive high myopia; Progressive Myopia
Parent terms: is a myopia; is a eye degenerative disease
